# Deficiency of dehydrogenase

Organism: Homo sapiens
Source: DisGeNET, all sources
Class: Disease or Syndrome

Score below 0.1, mostly text-mined (8):
- LIPT1 (lipoyltransferase 1)
- G6PC1 (glucose-6-phosphatase catalytic subunit 1)
- KIT (KIT proto-oncogene, receptor tyrosine kinase)
- NR3C2 (nuclear receptor subfamily 3 group C member 2)
- PDGFRA (platelet derived growth factor receptor alpha)
- TXNRD1 (thioredoxin reductase 1)
- MADD (MAP kinase activating death domain)
- HSD17B6 (hydroxysteroid 17-beta dehydrogenase 6)

UMLS: C1291311
